negative regulation of cholesterol biosynthetic process
Rattus norvegicus, Gene Ontology annotations

Any process that stops, prevents, or reduces the frequency, rate or extent of the chemical reactions and pathways resulting in the formation of cholesterol.

Identifier: GO:0045541
Synonyms: down regulation of cholesterol biosynthetic process; down-regulation of cholesterol biosynthetic process; downregulation of cholesterol biosynthetic process; negative regulation of cholesterol anabolism; negative regulation of cholesterol biosynthesis; negative regulation of cholesterol formation
Parent terms: is a regulation of cholesterol biosynthetic process; is a negative regulation of cholesterol metabolic process; is a negative regulation of sterol biosynthetic process; is a negative regulation of alcohol biosynthetic process
Regulates: negatively regulates cholesterol biosynthetic process
Aspect: biological process
Evidence codes: IDA direct assay; IEA electronic annotation; ISO sequence orthology

Genes annotated directly (9):
- Marchf6 (membrane associated ring-CH-type finger 6): involved in, IEA; ISO
- Insig1 (insulin induced gene 1): involved in, ISO
- Mir98 (microRNA 98): involved in, ISO
- Erlin2 (ER lipid raft associated 2): involved in, IEA; ISO
- Mir185 (microRNA 185): acts upstream of, ISO
- Apoe (apolipoprotein E): involved in, IDA PMID:9225228; ISO
- Mir342 (microRNA 342): acts upstream of, ISO
- Chlsn (cholesin): involved in, ISO
- Erlin1 (ER lipid raft associated 1): involved in, IEA; ISO

Genes annotated directly: acts upstream of or within, ISO | involved in, ISO (6):
Idi2, Idi2-ps1, LOC134482631, LOC134482634, LOC134482635, LOC134484812
